GO term: metallochaperone activity
Species: Homo sapiens
Database: Gene Ontology annotations
Description: Binding to and delivering metal ions to a target protein.
Identifier: GO:0016530
Parent terms: is a molecular carrier activity
Child terms with annotated genes: copper chaperone activity (8); iron chaperone activity (3); iron-sulfur cluster chaperone activity (3); ATP-dependent FeS chaperone activity (3); zinc chaperone activity (5)
Aspect: molecular function
Evidence codes: TAS traceable author statement

Genes annotated directly (1):
- ATOX1 (antioxidant 1 copper chaperone): enables, TAS PMID:15670166

Further genes annotated to more specific terms (21):
CCS, DPH3, NUBPL, ISCU, FXN, PARK7, SCO2, TF, COX11, ZNG1C, NUBP1, COX17, ZNG1A, ATP7A, GLRX5, NUBP2, ZNG1B, SCO1, GLRX3, ZNG1E, ZNG1F
